regulation of cell budding
Saccharomyces cerevisiae S288C, Gene Ontology annotations

Any process that modulates the frequency, rate or extent of the formation and growth of cell buds.

Identifier: GO:0007116
Parent terms: is a regulation of cell division; is a regulation of asexual reproduction
Regulates: regulates cell budding
Aspect: biological process
Evidence codes: IMP mutant phenotype

Genes annotated directly (1):
- GLC7 (type 1 serine/threonine-protein phosphatase catalytic subunit GLC7): involved in, IMP PMID:10639337
